DGIdb Drug Targets 2026
Organism: Homo sapiens
Source: Harmonizome
Sets of proteins targeted by drugs by data aggregation

BATIMASTAT: CXCL2, MMP3, MMP13, MMP1
BETAZOLE HYDROCHLORIDE: HRH2
INHIBITOR 19 [PMID: 21476495]: LNPEP
NITROBLUE TETRAZOLIUM: MEN1, KMT2A
[3H]MIROGABALIN: SLC15A2, SLC15A1
TRILACICLIB DIHYDROCHLORIDE: CDK6, CDK4
GE-137: MET
BIPHENYL-4-AMINE: CYP3A4
HYDROXYFASUDIL: PRKX
FONTOLIZUMAB: IFNG
MRS-1477: TRPV1
Β-CGRP: CALCR
LUTETIUM OXODOTREOTIDE LU-177: SSTR4, SSTR1, SSTR3, SSTR5, SSTR2
HS-142-1: NPR2, NPR1
FLAVOXATE: CHRM2, CHRM1, CHRM5, CYP2D6
  A carboxylic ester resulting from the formal condensation of 3-methylflavone-8-carboxylic acid with 2-(1-piperidinyl)ethanol. (Chemical Entities of Biological Interest Ontology, CHEBI_5088)
COMPOUND 74 [PMID: 24793884]: OXSR1, STK32B, CDC7
LEUPROLIDE MESYLATE: GNRHR
FELBINAC: COX8A
IODINE-131-TOSITUMOMAB: MS4A1
CT-179: OLIG2
MARZEPTACOG ALFA (ACTIVATED): F7
XL765: MTOR, PIK3CD, PIK3CA, PIK3CG
  A sulfonamide obtained by formal condensation of the sulfonic acid group of 4-[(3-methoxy-4-methylbenzoyl)amino]benzenesulfonic acid with the primary aromatic amino group of N-(3,5-dimethoxyphenyl)quinoxaline-2,3-diamine. A dual PI3K/mTOR inhibitor used in cancer treatment. (Chemical Entities of Biological Interest Ontology, CHEBI_71958)
PTHRP-(1-36): PTH2R, PTH1R
ANTI-CD47 MONOCLONAL ANTIBODY CC-90002: CD47
ERITORAN: TLR4
  A lipid A derivative used for the treatment of severe sepsis. (Chemical Entities of Biological Interest Ontology, CHEBI_68609)
COMPOUND 5 [PMID: 34779204]: PIK3C3
CPN-267: NMUR1
AZELASTINE HYDROCHLORIDE: JUN, HRH1, IDH1, CYP3A4
LEVOMETHADYL: OPN4, OPRM1
LGH-447: PIM2
